Organism: Homo sapiens
Source: ChEA3 tissue library, heart
Content: genes co-expressed with the factor in samples of this tissue

Co-expressed genes (300):
BRAF, NR2C2, UBN2, ATXN7, ABI2, PRP4K, NKTR, TNRC6A, DMTF1, BOD1L1, CCNT2, OGA, TUT4, ZNF507, CEP95, MLLT10, REL, RBM33, EMSY, DICER1, ANKRD17, OTUD4, LATS1, WAPL, ZKSCAN8,
MARCHF6, SEC24B, NPAT, U2SURP, ZSCAN30, RSF1, NIPBL, ICE2, BRD10, ZNF431, KMT2E, RBM26, PURB, RNPC3, ZNF587, OGT, CEP43, HACE1, FOXJ3, MRE11, ANGEL2, SETD2, PAN3, ZNF493, SECISBP2L,
DDX46, ZNF33A, TARBP1, TPP2, ATF7IP, POU2F1, EPC2, ZDHHC15, ZNF652, MDM4, ICE1, MRTFB, TNKS, DDX17, CEP295, POC1B, CHD6, KANSL1, KMT5B, RUFY2, ZNF326, RAPGEF2, AGO4, SPG11, ATR,
YTHDC2, WDR35, MTPAP, ZNF445, ZNF318, PNISR, TJP1, GARRE1, NAA16, TEAD1, TENT2, RTTN, TTC17, ZNF606, C8orf44, SOS1, ALS2, PDS5B, RBM41, KIF21A, ZMYM6, ZNF776, UBE4A, GUF1, CLK4,
ATRX, KTN1, RBM28, UBE4B, DCUN1D4, GPATCH8, ASH1L, RAPGEF6, USP45, DDHD1, KHDC4, INTS2, VEZT, PAXIP1, PIK3C3, SON, GIGYF2, AKAP11, DDX6, ALG11, SYNRG, ATL2, MOB1B, BDP1, EBLN2,
RBL2, DCAF5, UBXN7, RBAK, MSI2, AFF1, TASOR, MKLN1, RBM27, JMJD1C, OTUD3, FAM135A, KIAA1143, DENND11, FUBP1, MAP4K3, ERC1, CNOT4, USPL1, SF3B1, DDHD2, TMED8, GATAD2B, TTC14, PRR14L,
MPDZ, SLC25A36, NPHP3, UBR5, LARS1, ATE1, PCM1, PJA2, MAP3K4, ARMC8, ZNF480, ZNF320, CHD2, RNF38, NCBP1, UBA5, THAP5, SMC5, SECISBP2, PPWD1, IREB2, ZNF621, LCLAT1, CILK1, NUP153,
LRPPRC, ETV3, MMS22L, WDR12, ATAD2B, VPS36, TRPM7, USP25, MPHOSPH9, VIRMA, FNTA, VEZF1, SCAF11, ZMYM5, RUFY3, RANBP2, SLK, SRRM1, ARFGEF1, ELF2, SNRNP48, NCOA2, ZFYVE16, MAP3K2, ZFP62,
CEP290, WDFY2, NAPB, IPO7, FBXW2, PUM1, DZIP3, SYNJ1, MAPK8, CAPN7, TNIK, SPEN, ZNF260, ZNF207, ZNF234, RIC8B, BICRAL, NCBP3, ZFR, TNRC6C, SMU1, MTR, ZNF510, CSPP1, BTBD7,
MSL2, TCEANC2, DYRK1A, AGO3, IPO8, ZBTB26, ZFC3H1, TFDP2, MED23, FNBP1L, CDKL5, HECTD1, SUPT20H, ORC2, ADAM22, ZNF451, KLHL15, ZNF426, NHLRC3, ZDHHC17, ZNF562, MED1, LRCH1, GPALPP1, NR2C1,
HEATR5B, RPRD2, ZNF780B, ZNF532, ZBTB43, QSER1, EPM2AIP1, THOC1, CNTRL, AHCTF1, TNRC6B, NRDE2, RIMOC1, GCFC2, SLX4IP, UFL1, MBTD1, WDR19, NUFIP2, GCNT2, RNF19A, MAGI1, TRMT13, RPL32P3, YIPF6,
DGKH, WAC, KIF3A, ALG13, GEN1, GK5, USP8, MBD5, XPO7, STK33, KLF8, KIAA0232, ATM, WDFY3, IPO9, SCAF8, SELENOI, ZNF623, ANKRD26, RNF111, MIA3, CDK5RAP2, ZNF721, ZBTB34, KIF1B

Transcription factor: MYSM1 (Myb like, SWIRM and MPN domains 1)
